Organism: Danio rerio
Source: Alliance of Genome Resources disease annotations
Evidence codes: IEA electronic annotation

Associated genes (1):
- il23r (interleukin 23 receptor): implicated via orthology, IEA based on IL23R (Hsa)

Disease: psoriasis 7
A psoriasis that has material basis in variation in a region on chromosome 1p that includes IL23R.
Identifier: DOID:0111279
Synonyms: PSORS7
Parent terms: is a psoriasis
